ZNF500 (zinc finger protein 500)
Homo sapiens, ChEA3 tissue library, hematopoietic

Content: genes co-expressed with the factor in samples of this tissue

Co-expressed genes (300):
HAMP, TCF23, SSTR2, RP11-15G8.1, GGT6, RP11-286N22.8, ZNF843, CTRC, CA6, PGBD5, MOGAT3, SCRG1, CHST6, FLT3LG, ACBD7, C2orf92, PCDHB1, CTC-451P13.1, CA5A, TLCD2, TSPAN10, TYRO3, LGI1, SLC29A4, ADAMTS4,
MCF2L2, NPFFR1, AC092933.4, DENND2A, DRAXIN, PDE4C, DACT3, ZNF382, ZNF774, CTD-2547L16.3, CFAP74, MYO15A, SLC24A2, PLPP2, ADAM29, TACC2, KCNK3, MOBP, PSORS1C1, P2RX5-TAX1BP3, KCNJ5, ATP6V0D2, TINAGL1, AC073065.3, PLA2G4C,
KCTD19, SULT2A1, MAS1, PIGR, DNAL1, STAC2, LYPD5, FER1L4, RIMS2, TSLIG3C, C6orf132, SH2D3A, NANOG, CTB-147N14.7, FFAR2, AC009947.2, CATSPERG, MAST1, RP5-1193P9.2, RP11-17E15.1, TSPY21P, RP11-529J17.5, IGHVII-62-1, FXYD6P3, RP11-627K11.5,
AC005042.1, AC006499.9, AC007322.5, AC008622.1, AC008641.1, AC011380.1, AC012363.1, AC016734.1, AC018902.1, AC022210.1, AC026449.1, AC055866.1, AC069499.1, AC073130.2, AC091304.1, AC098784.1, AC104581.1, AC105009.1, AC126407.1, AL049872.1, AL138751.1, AL158839.1, AL356135.1, AP001888.1, CR759815.1,
CR847794.1, CT476828.15, CT476828.7, CT476828.8, CTD-2031P19.4, GU182354.5, GU182358.3, HCG19P, IGHD1-1, IGHD1-14, IGHD1-20, IGHD1-26, IGHD1-7, IGHD1OR15-1A, IGHD1OR15-1B, IGHD2-21, IGHD4-11, IGHD4-17, IGHD4-23, IGHD4-4, IGHD4OR15-4A, IGHD4OR15-4B, IGHD5-12, IGHD5-18, IGHD5-24,
IGHD5-5, IGHD5OR15-5A, IGHD5OR15-5B, IGHD6-13, IGHD6-19, IGHD6-25, IGHD6-6, IGHD7-27, IGHV1OR16-2, IGHVIII-22-2, KRT18P53, NMTRS-TGA3-1, RP1-66C13.2, RP11-145M9.2, RP11-157B13.10, RP11-23E10.5, RP11-324E6.8, RP11-395E19.5, RP11-432M8.4, RP11-435I10.6, RP11-467N20.8, RP11-552E4.4, RP6-166C19.17, RP6-166C19.18, RP6-166C19.20,
RP6-166C19.23, RPL41P5, TRBD1, TRDD1, TRDD2, TRDD3, TSPY16P, USP9YP22, USP9YP24, WI2-1043J20.1, GS1-388B5.8, AC087651.1, RP11-483E23.12, RP11-536P16.11, GREB1, CH17-184J24.5, AC063956.1, AC063956.2, CTD-2057D4.2, AC087499.8, CT47A6, RP11-507A3.1, ELOCP13, RP13-177J6.1, RP13-177J6.2,
TRAPPC2P9, RP1-37N7.7, RP11-105L10.1, RP11-42I10.3, CTD-2579N5.4, RP11-153F5.2, KRTAP9-11P, CH17-223I5.7, RP11-485B17.12, AC006335.10, GU182354.3, TSPY18P, TSPY19P, AC010154.2, CYP3A137P, DUX4L12, KRTAP5-14P, RP4-608O15.3, RP11-790L1.3, RP11-1236K1.11, AL135842.1, RP11-492L8.1, RP11-568A7.1, KSR1P1, RP6-166C19.12,
RP6-166C19.13, RP6-166C19.15, RP6-166C19.16, RP6-166C19.19, RP6-166C19.21, AP000351.4, RP11-932O9.3, PRAMEF28P, AC137527.2, REXO1L4P, SLC25A1P2, RPS27AP14, RP11-564H18.1, USHBP1, RP1-202I21.3, HCAR1, RP5-1014O16.9, CTD-2194M22.1, RP1-232L24.5, RP11-657G5.2, AGPAT5P1, ELOCP5, RP11-160K17.1, GU182353.5, PLA2G12AP2,
SLC60A2, RP11-1437A8.7, RP11-23E10.7, RP11-167H9.1, RP11-373F14.2, ELOCP4, RP5-901A4.5, AC007557.5, RP11-700E23.3, GU182355.5, RP1-138A5.2, OR9G2P, RP11-726G23.8, HMGB1P39, USP9YP8, SCN3B, RP11-521D12.4, RBM22P2, RP11-450H5.4, GU182352.6, RP1-107N3.2, RP11-144A16.4, RP1-209B9.2, RP11-75A5.1, AC004386.3,
RP11-475F14.1, HLA-N, RP11-468N14.7, RP11-14J16.1, AC009518.3, RP11-468N14.8, AC007274.5, RP11-148O7.2, CTC-457E21.7, RP4-667H12.4, RP3-393B19.1, SLC36A2, RP13-359K18.1, MOCS3, GLB1L3, ELOCP17, MTCO3P46, TRIM60P10Y, MTND5P22, AC006445.1, TAAR7P, RP11-121C1.1, ZBTB8B, ZNF383, RP11-37O16.8,
AC009121.1, RCC2P2, IGHVIII-25-1, HLA-DQB3, PRR19, MYH7B, CTD-2331H12.9, SLC16A10, CRPP1, RBM22P7, KIF6, ELOCP10, ELOCP34, IGKV3-34, ACOXL, MRPS17P3, RP11-484M3.5, RP11-510N19.3, TSPY24P, FBXO27, WBP1LP5, HMGN1P34, CTC-281F24.3, CH17-184J24.3, CH17-184J24.4
